# pericentric heterochromatin (GO:0005721)

Organism: Rattus norvegicus
Source: miEAA, GO Annotations indirect mature

microRNAs (1):
- rno-miR-203a-3p
